Organism: Danio rerio
Source: Alliance of Genome Resources disease annotations
Evidence codes: IEA electronic annotation

Associated genes (1):
- npr2 (natriuretic peptide receptor 2): implicated via orthology, IEA based on NPR2 (Hsa)

Disease: Miura type epiphyseal chondrodysplasia
A bone developmental disease characterized by tall stature, scoliosis and macrodactyly of the great toes that has material basis in heterozygous mutation in the NPR2 gene on chromosome 9p13.
Identifier: DOID:0070316
Synonyms: ECDM; Miura type of epiphyseal chondrodysplasia; tall stature-scoliosis-macrodactyly of the great toes syndrome; tall stature-scoliosis-macrodactyly of the halluces syndrome
Parent terms: is a autosomal dominant disease; is a bone development disease; is a osteochondrodysplasia
